Organism: Mus musculus
Source: Alliance of Genome Resources disease annotations
Evidence codes: IEA electronic annotation

Associated genes (1):
- Gins3 (GINS complex subunit 3): implicated via orthology, IEA based on GINS3 (Hsa)

Disease: Meier-Gorlin syndrome 9
A Meier-Gorlin syndrome that is characterized by short stature, microtia, and patellar hypoplasia or absence and that has material basis in homozygous or compound heterozygous mutation in the GINS3 gene on chromosome 16q21.
Identifier: DOID:0051069
Synonyms: MGORS9
Parent terms: is a autosomal recessive disease; is a Meier-Gorlin syndrome
